glomerular capillary
Danio rerio, ZFIN single-gene phenotypes, by affected structure or process

Capillary that is part of the renal glomerulus. Glomerular capillary endothelial membranes in zebrafish normally have a fenestrated morphology that is visible at the ultrastructural level.

Identifier: ZFA:0005284
Parent terms: is a anatomical entity; is a capillary; part of renal glomerulus; part of kidney vasculature; part of capillary loop nephron
Aspect: zebrafish anatomy

Genes whose perturbation gives this phenotype (3):
- dbl: (distended) dbl<m468> (AB) ZDB-PUB-990105-3
- ift70 (intraflagellar transport 70): (distended) ift70<m477> (AB) ZDB-PUB-990105-3
- nup107 (nucleoporin 107): (collapsed) WT + MO1-nup107 ZDB-PUB-150929-14; (collapsed) WT + MO2-nup107 ZDB-PUB-150929-14
